TASIDOTIN
Homo sapiens, Probes & Drugs

Targets (15):
- TUBA1A (tubulin alpha 1a): inhibitor; drug target
- TUBA1B (tubulin alpha 1b): inhibitor; drug target
- TUBA1C (tubulin alpha 1c): inhibitor; drug target
- TUBA3C (tubulin alpha 3c): inhibitor; drug target
- TUBA3E (tubulin alpha 3e): inhibitor; drug target
- TUBA4A (tubulin alpha 4a): inhibitor; drug target
- TUBB (tubulin beta class I): inhibitor; drug target
- TUBB1 (tubulin beta 1 class VI): inhibitor; drug target
- TUBB2A (tubulin beta 2A class IIa): inhibitor; drug target
- TUBB2B (tubulin beta 2B class IIb): inhibitor; drug target
- TUBB3 (tubulin beta 3 class III): inhibitor; drug target
- TUBB4A (tubulin beta 4A class IVa): inhibitor; drug target
- TUBB4B (tubulin beta 4B class IVb): inhibitor; drug target
- TUBB6 (tubulin beta 6 class V): inhibitor; drug target
- TUBB8 (tubulin beta 8 class VIII): inhibitor; drug target
